PD228333
Homo sapiens, Probes & Drugs

Targets (4):
- RORC (RAR related orphan receptor C): biochemical pActivity 4.82
- PFMRK: biochemical pActivity 5.4
- FFP: biochemical pActivity 4.05
- TGR: biochemical pActivity 4.5
